Disease: childhood medulloblastoma
Species: Danio rerio
Database: Alliance of Genome Resources disease annotations
Identifier: DOID:3869
Synonyms: childhood medulloblastomas; pediatric medulloblastoma
Parent terms: is a medulloblastoma
Evidence codes: IEA electronic annotation

Associated genes (2):
- ddx3xa (DEAD-box helicase 3 X-linked a): implicated via orthology, IEA based on DED1 (Sce)
- ddx3xb (DEAD-box helicase 3 X-linked b): implicated via orthology, IEA based on DED1 (Sce)
